non-syndromic X-linked intellectual disability 90
Mus musculus, Alliance of Genome Resources disease annotations

A non-syndromic X-linked intellectual disability characterized by moderate to severe intellectual disability that has material basis in hemizygous mutation in the DLG3 gene on chromosome Xq13.1.

Identifier: DOID:0112041
Synonyms: DLG3-RELATED CONDITION; DLG3-related disorder; INTELLECTUAL DISABILITY, X-LINKED 90; MRX90; XLID90; X-linked intellectual developmental disorder 90
Parent terms: is a non-syndromic X-linked intellectual disability; is a X-linked recessive disease
Evidence codes: IEA electronic annotation

Associated genes (1):
- Dlg3 (discs large MAGUK scaffold protein 3): implicated via orthology, IEA based on DLG3 (Hsa)
